# Short philtrum

Organism: Homo sapiens
Source: Enrichr library DisGeNET
Set type: genes associated with a disease
Resource: https://www.disgenet.org

Genes (83):
ALG12, ALX4, AP1S2, AP4B1, AP4E1, AP4M1, AP4S1, AUTS2, BRPF1, CCDC22, CDH11, CDK13, CHAMP1, CKAP2L, CPLX1, CTBP1, CUL4B, DEAF1, DOCK7, ERCC1, EXT2, FGFRL1, FIG4, FLII, FREM1,
GLI2, HNRNPH2, IQSEC2, KCNJ6, KCNK9, KIFBP, LARP7, LETM1, MAN1B1, MAP3K7, MCTP2, MED12, MED25, MEF2C, MEIS2, NELFA, NEXMIF, NFIX, NOG, NSD2, NSUN2, OPHN1, PHF21A, PIGL, PIGV,
PITX2, POGZ, PQBP1, RAB18, RAB3GAP1, RAB3GAP2, RAI1, RUNX2, SH3PXD2B, SHH, SMAD4, SMARCE1, SMS, SON, SOX11, SRCAP, TALDO1, TBC1D20, TBR1, TBX1, TCF4, TFAP2B, TMEM237, TMEM70, TRAPPC9,
TWIST2, TXNL4A, UBE3B, UNC80, UPF3B, VAC14, VPS13B, ZDHHC9
